Organism: Homo sapiens
Source: miEAA, miRTarBase mature

microRNAs (44):
hsa-miR-1251-3p, hsa-miR-1273h-5p, hsa-miR-149-3p, hsa-miR-1825, hsa-miR-302c-3p, hsa-miR-30b-3p, hsa-miR-30c-1-3p, hsa-miR-30c-2-3p, hsa-miR-3122, hsa-miR-3190-5p, hsa-miR-3606-5p, hsa-miR-3622a-5p, hsa-miR-3675-3p, hsa-miR-3689a-3p, hsa-miR-3689b-3p, hsa-miR-3689c, hsa-miR-377-5p, hsa-miR-3913-5p, hsa-miR-3926, hsa-miR-450a-1-3p, hsa-miR-4537, hsa-miR-455-3p, hsa-miR-4684-5p, hsa-miR-4728-5p, hsa-miR-4786-5p,
hsa-miR-4793-3p, hsa-miR-520f-3p, hsa-miR-548s, hsa-miR-6086, hsa-miR-6089, hsa-miR-6499-3p, hsa-miR-6513-5p, hsa-miR-6516-5p, hsa-miR-6771-3p, hsa-miR-6779-5p, hsa-miR-6780a-5p, hsa-miR-6785-5p, hsa-miR-6788-5p, hsa-miR-6799-5p, hsa-miR-6849-3p, hsa-miR-6883-5p, hsa-miR-7106-5p, hsa-miR-7703, hsa-miR-887-5p

microRNA set: ADA2
